Organism: Arabidopsis thaliana
Source: AGRIS AtRegNet

DAP-seq targets, PMID 27203113 (912):
AT2G46535, CDI, NDL2, AT3G19370, bZIP44, HPR3, AT5G19730, MTHFR2, TBL2, AT4G03260, HSFA3, RD22, PTAC13, AT5G04550, LBD9, P58IPK, H2AXA, PLC5, ABCB1, LOX4, GH9B8, AT2G15320, AT4G10270, AT2G07811, AT5G36210,
ALN, SCRL20, AT4G03480, AT1G63830, AT1G45760, CLE5, OCT5, AT1G76940, AT2G18670, AT4G16980, AT1G30730, AT1G30700, AT5G05090, AT5G27095, JAZ3, BIP2, CYP705A23, AT3G05130, DEAR3, AT2G20030, WRKY27, AT5G44570, AT1G76185, AT5G42570, AT1G52100,
AT4G10650, J3, AtRZ-1c, EXPA12, AT3G04890, AT1G18360, AT2G42520, AT1G77880, YUC6, AT1G49032, ATCSLA09, AT1G78310, NSH3, GATA7, AT5G14370, AT1G22480, AT5G50011, AT5G45275, MIR398a, SAHH2, AT4G11876, TUB4, AT5G02450, AT1G76580, COR413-PM1,
BSK10, JAZ4, AT1G73750, BEL10, AT5G38600, AT1G10690, AT1G01453, AME3, sks15, ARIA, XIB, ABCB9, AT2G47610, AT1G49490, AT3G02740, HDA6, AT4G15650, SKIP2, AT2G42230, GATA9, CRF1, AT3G11591, AT4G17975, AT1G20970, TRM22,
AGL77, AT1G73350, AT2G24615, MORF1, ATG8E, ADK1, SPX3, AT5G41900, ERD3, AT2G32710, AT1G33510, LAC10, AT1G77680, CLE14, AT3G48460, AT2G11005, AT5G04160, GH9B18, AT1G28630, TBL23, GID1A, AT3G59052, AT3G19320, AT1G76670, AT1G53610,
AT3G62620, AT5G02460, PIP5K6, AT1G36150, AT3G18360, MCT2, AT5G38720, AT1G75388, RAD9, IRE1A, AT3G55690, FRI, AT3G15530, APRR4, NAC073, AT4G26940, GAE6, AT3G51370, BCB, AT1G13930, YAB3, AT5G16550, AT3G29037, MYB57, AT1G45688,
AT5G61990, MRPL11, CSI1, AT5G15581, BSK7, BAG1, AT2G32580, AT2G38000, PDLP4, AT1G19835, NCRK, AT5G05820, EDA30, MSR2, bZIP5, PGPS2, ABR1, SHN3, AT4G29240, WAKL3, BT3, AT3G43270, RCA, AT3G41761, ADS2,
AT5G47420, PP2C52, IRX15-L, AT1G07870, AT2G34970, RALFL24, AT5G49110, AT1G29470, LBA1, AT4G39345, AT2G37200, SS2, AT4G34500, AT2G33550, NF-YA10, ERD1, AT1G64290, AT4G39838, MPK20, CYP78A5, MYB73, AT3G29240, AT3G14890, AT3G03890, AT1G49650,
AT3G26612, AT1G51410, OFP1, RSZ22, AVP1, WRKY11, FLA15, TET9, AT4G28080, AT4G17800, AT1G64490, AT2G12646, ATRER1C1, MSS3, AT5G05050, AT4G12432, COR47, FP3, AT4G28480, AT1G08870, GIK, AT4G09580, AT2G42425, LYM1, AT5G44080,
AT3G09980, OBP4, BEH1, AT1G04800, AT3G09540, AT4G01400, SRP3, AT1G31720, AT5G51800, AT1G50780, AT-HF, AT4G10130, AT1G04684, DAA1, HVA22E, AT3G19660, CESA2, NTRC, AT2G42320, AT3G10810, AT3G55840, AT3G56770, POM1, AT4G18030, AT3G02750,
AT1G33610, AT1G53210, AT1G13970, CYP96A5, AAE5, UBL5, THFS, SAM-2, HMT-1, AT3G01930, AT1G76870, AT4G34480, WRKY3, AT5G15750, AT1G79030, AT4G35240, AT3G22160, AT3G46990, PIN4, CSLD2, PLP8, AT2G27310, AT5G11416, AT3G28330, AT5G37550,
TAP38, CAM4, AT5G41940, SCO3, AT4G16550, AT1G08165, HAI2, AT1G30720, AT2G06025, AT5G61290, PAO3, RTNLB13, AT5G10410, RLK, AT4G16040, RNS1, AT4G33970, NIP5;1, AT3G60897, CLPS5, EMB2271, IQD3, TSD2, CYP71B10, AT4G20840,
AT5G44220, MYC2, AT2G19850, SS3, AT5G09975, MES5, SUVR2, AT3G01810, AT1G69950, AT5G55507, AT2G27580, VHA-A1, GH3.1, AT4G36510, ATBETAFRUCT4, AT5G45000, MGT4, AT4G22290, AT5G09760, AT1G79660, AT5G65740, AT5G55893, AT5G50150, AT1G35200, AT2G20784,
AT3G03280, IDL2, AT3G25030, AT1G09920, WRKY57, AT2G24696, AT5G09430, AT3G21300, AT5G41140, AT5G62720, AT2G27935, GRP7, ICL, AT3G13500, WES1, AT4G18530, AT3G41979, Cpn60beta3, AT3G13845, AT2G14220, MLP423, GOS12, IDL5, ICME-LIKE1, RKP,
LDL1, AT4G35510, AT1G01225, AT2G21230, AT5G49180, AT1G05310, AT4G29000, AT3G58640, AT3G44950, AT3G05100, E2F3, WOX1, AT2G25200, UNE7, G6PD5, AT2G15560, SAP7, AT4G35320, AT5G01110, AT3G50685, ERD10, MTO1, RCI2B, DELTA-TIP, AT1G68470,
AT4G39600, AT2G23690, AT1G17270, AT3G14240, ARC5, RLK902, AT1G26880, ROC3, RABA5E, AT1G72160, KAI2, TRM4, AT5G55855, COB, AT5G43870, AT3G57540, AT5G65170, MAN2, AT5G28295, EXL7, ASPGB1, AT5G42860, AT5G01480, AT4G23520, AT1G78070,
RHA1A, AT3G26950, PGA4, SOS5, AT3G19550, AT5G59100, AT5G61890, AXS2, UGT87A2, AT1G75800, AT1G64385, HTA12, AT3G55550, RAP2.6, AT4G33060, KNAT4, AT3G13672, sks5, AT3G02280, HLS1, AT5G57123, AT1G77932, AT2G39980, AT4G03600, WRKY28,
AT3G28830, RAP2.1, AT3G55720, AT5G43150, AT5G24316, AT2G13960, AT3G57400, AT4G34090, AT4G24160, AT3G10760, AT3G42180, TOE3, AT2G05753, AT2G36090, AT1G10640, ENODL8, AT3G22490, ATK2, KNAT3, G18E, AT5G46640, SVR7, AT1G26650, AT5G01980, AT5G03380,
AT1G27560, AT3G27809, SADHU10-1, AT1G01540, PPa4, AT1G17620, ABCI21, AT5G41450, MEE21, FBW2, AT4G37690, ALMT9, FLA8, AT4G32860, AT1G07280, UBP1A, MGL, BUBR1, GolS1, AT3G22410, RAS1, PDC3, AT4G38401, AMY3, AT1G20500,
AT2G20110, SFC, PUT2, PAD2, AT2G35570, AT2G40116, XYL1, AT2G22590, AT1G35220, PME38, GlcNAc1pUT1, AT5G58000, AT5G18362, AT3G16510, AT2G36571, XTH32, AT1G54500, AT5G40450, NADP-ME4, AT5G62890, AT4G19410, AT3G24600, AT1G31240, AT5G01170, CAT3,
GPP1, TAF2, AT5G40310, AT1G14590, AT1G32650, AT2G22900, CARB, FLA16, AT5G17830, AT1G59970, AT3G44798, PLAT3, AT2G46050, AT4G29020, AT3G60410, PRP4, AT3G18310, AT5G05550, AT1G49280, OXS2, PUB23, EBP, RALFL34, AT1G14090, AT4G17260,
AT2G01680, ROF1, AT5G20160, PHYA, AT1G70630, MAPKKK17, AT1G35290, TPPH, RHA1, OPR1, EXO70H7, AT5G48730, AT3G60420, AT1G70270, AT1G29160, AT5G12940, RAP2.10, AT2G13660, SERAT1;1, AT2G15765, AT5G48560, MTO3, AT2G26240, VAP27-2, HAM1,
AT4G07965, IQD23, AT5G47570, MYB22, AT1G22065, PIRL8, AT3G44430, AT2G41800, BGAL3, AT5G04680, INVH, PUM4, AT3G44970, AT3G33055, AT3G14067, AT1G61620, AT4G29780, AT1G35830, CYP707A1, MAP65-8, TPS03, AT3G26470, Nek7, AT3G02060, AT3G57640,
AT1G19960, AT1G49390, AT3G21320, cycp3;1, EMB3103, PES2, AT5G13030, GATA5, SKS6, AT1G68568, FRS5, AT2G14045, AT1G04430, GYRA, AT2G43150, AT3G62590, AT2G32520, PPDK, AT1G52910, AT4G39760, AT5G46890, AT1G50450, AT2G37980, AT2G36130, RAD23A,
AT3G42150, AT5G43440, PPX1, FCLY, FH8, AT1G58590, AT4G21740, AT4G02010, NRS/ER, GATL3, AT3G22415, PIN6, GH9C3, PCS1, LTI78, DEAR2, AGP18, MOL1, AT2G34300, AT3G61829, AT3G15480, TPPF, CESA1, AT1G27090, ERF11,
AT5G16350, AT4G21437, AT2G19825, AT5G03030, LBD29, SRF8, AT5G53270, ELF7, AT4G39050, LPAT2, AT4G22620, PME61, AT4G18670, COR15A, PYL2, AT5G54855, AT5G22100, NSP1, AT5G50010, SAUR9, AT1G16840, CESA5, FLA7, AT5G04690, AT3G60966,
ERD2, AT3G58630, AT3G28193, JAZ10, GH9A1, AT1G32975, AT3G24840, AT5G19570, ZFP4, PLP9, AT5G35760, AT5G63410, AT5G61350, AT4G06702, SLK1, AT5G58530, AT1G29240, AT2G25130, FBH2, AT5G50860, MYB25, PLDBETA1, AT2G42220, PYL7, CSLC04,
AT5G01670, LBD11, UDG4, AT4G04601, MIR168b, AT4G25660, AT5G35960, IQD24, NP3, AT5G46900, EMB2771, VFB3, AT3G57780, OPT4, AT5G46260, AT5G65300, SR1, NAC042, YLS2, KCO5, TRM9, CDC48C, AT3G54802, AT1G76610, AT2G01023,
SRF6, TIC, RHC2A, CSP41A, AT5G65530, AT3G05470, AT2G01020, PLC1, AT1G21470, COL3, AT5G19630, TPR3, AT4G11870, BETA-VPE, AT3G49300, NIP6;1, MCM6, SNC1, MUR3, AT2G38870, AT2G33690, AT1G67950, AT4G03823, HAL3A, AT4G38405,
MEE31, AT1G32290, IDD12, AT2G45180, AT4G28550, GATL2, AT3G08840, AT2G05580, BZO2H1, AT5G58090, ANTR2, PMEPCRF, CYP82G1, PDC2, AT5G49920, AT5G09540, ABCG5, AT5G44350, AUX1, AT5G54300, ACA10, GT18, AT3G15110, ENODL15, GLR1.1,
AT2G15880, MYBR1, TBL41, AT5G34930, AT3G07320, AT5G25100, CXE12, HAM2, EXPB3, SPL1, AT2G24650, ENODL14, AT2G41870, RWA2, DPA4, AT1G55365, AT5G50012, AT1G21790, AT3G04900, BPM1, AT2G19630, AT5G42050, AT3G24200, AT5G59760, AT3G03440,
FLA1, FMO GS-OX4, AT4G00467, AT2G25430, PLPB, TRM25, AT4G08580, AT2G05590, AT1G31850, MAP70-1, AT3G18777, AT2G28810, AT1G27210, MAT3, AT3G10080, MSR1, MYB0, AT4G36610, PUB45, AT1G58643, RKF3, AT5G31770, AT1G15825, AT5G65860, AT3G49230,
NRAMP2, TCP14, HB16, NUA, RBL3, AT2G40200, RABH1d, AT1G80130, PIF4, SGP2, USP, AT5G41810, AT3G04040, XXT5, AT5G67550, AT1G24600, AT5G06700, RDUF2, AT3G03776, SUT2, AT3G24190, CINV1, AT1G61660, AT4G36970, AT5G54400,
AT3G20820, P1R3, AT1G74640, AT1G30800, AT3G28590, AT5G28300, AT2G43580, WRKY49, ZFP8, AT1G29760, AT4G13110, EB1B, OPCL1, AT1G13350, NRT2.5, AT2G12462, MTHFR1, EMB2730, BGLU3, AT3G51930, AT2G43140, CYP86A2, AT2G42270, NF-YB3, AT2G46520,
BME3, AT5G38310, GolS3, EDA3, AT5G61412, pPLAIIIbeta, AT1G02180, AT3G27130, LSH10, AT5G32450, AT1G60525, AT3G05510, AT1G04660, ATA1, AT5G09620, AT3G58795, AT2G25760, NEK3, AT1G80180, AT3G50140, AT1G54095, ASPG1, AT1G26850, AT1G25570, PAP25,
CESA6, AT3G18950, AT3G29773, AT3G55350, FLA2, AT1G71430, AT4G10030, XTH8, OEP16-1, AT1G77260, LGT9, AT3G44140, AT1G25320, AT5G40540, AT5G03660, AT1G28600, AT2G04280, AT5G53260, PIA1, SUVR4, CRCK2, PAO1, PUM20, CAK4, AT1G67760,
PHS1, AT1G02330, AT1G11550, AT3G43220, AT1G29720, ERF7, AT2G28120, AT5G08200, MAPKKK14, AT1G18290, AT2G24560, SPL12

Transcription factor: AT2G31220
